Organism: Homo sapiens
Source: GTRD 18.06
Method: at least one ChIP-seq meta-cluster of the factor in the promoter, -1000 to +100 bp from the transcription start site

Bound genes (944):
PPIH, BAP1, RNVU1-15, AC022113.1, PPP4R3B, ENSG00000220412, ZNF692-DT, TRAK2, AC021016.3, PARK7, DNAJA1, UBC, AP3M2, ENSG00000272888, RBM12B, RFC3, POLN, HOOK2, POLA2, TBL3, NCAPD3, TXNL4A, PABPC1, ST13, NUP153,
ABHD5, CHFR, AC079305.3, HSP90AB1, BRK1, SRBD1, ENSG00000278962, MPDU1, IMPDH2, SNURF, VTA1, ENSG00000274760, ESYT1, YWHAG, AC010336.1, EID2, FBXL9P, MAP2K7, IFRD2, DBP, ENSG00000224043, MRPL34, HMGB3P22, FMR1, ENSG00000240875,
KANSL1, AC112220.2, ENSG00000263884, NCBP2, MRPS30, CSGALNACT2-DT, YME1L1, TTC14, H2BC5, DNAJB2, AGBL5, RPS3A, MT-TW, MOK, PCF11, BTRC, ASTE1, UHRF2, PPP1CB, SACM1L, TAGLN2, CIC, UBXN2A, SMIM26, TTC12-DT,
NOL11, AF111167.1, SF3B4, AP2A2, CHD2, EIF2A, CCNL2, DNAJA3, SNORA16A, SP140, SENP2, CDKL3, MTTP, STARD7, TOX4, SCAF1, DHX30, SUPT5H, XPNPEP3, SLC38A2, POLR3E, ZNF551, PRMT2, SLC3A2, TRAM1,
DCLRE1B, WDR4, YJU2, TSPOAP1, PKN2, RALGAPA1, CNIH2, IER2, SNORD27, RBM27, RPL10, ZNF3, ENSA, TMED4, HNRNPH1, AGBL5-AS1, LRRC40, CNN2, LIN54, ITGAL, MFN2, RPS29, RASGRP3, WDR87, ENSG00000270024,
TPI1P2, LIMS1, SERTAD3, CXCR4, C17orf100, ZNF879, USP20, PSMC4, MMACHC, C8orf44, PFKFB4, CHIC2, BANP, SNRPN, UBXN6, TIMM22, AC106028.2, NUF2, MAP1LC3B, CCNT1, GABPA, MT-CO1, PRRG2, KLHDC10, ENSG00000275110,
CSGALNACT2, RAE1, ENSG00000224505, TOGARAM1, CSRNP2, TGIF1, CTDP1, EEFSEC, HAX1, PLXDC1, DTD1, GEMIN4, TMEM116, AC051619.8, MRM3, ENSG00000269755, VPS29, RPL18A, EPCIP-AS1, METTL25, BTG1, N4BP2L1, ADAR, EMC1-AS1, SLC38A12,
SLC4A2, RBM17, AC068473.5, ZNF793-AS1, USP54, LOC101928053, RNF139, DFFA, ISG20L2, PRDX1, COPB2-DT, ENSG00000256377, PPM1G, H4C5, ERCC5, ZNF671, SPOCD1, PCLAF, ENSG00000255292, FBXW5, CCDC59, PPP1R11, MIR1538, ENSG00000223473, ANO10,
S100PBP, ENSG00000275198, MIR4521, SERP1, DNAJC25-GNG10, RSL24D1, SLC39A7, ARSK, FANCD2, MTIF2, MAPKAPK3, METAP1, EPC1-AS1, STAT1, MLLT10, CHTOP, ARHGDIA, HDGFL2, HSPA2-AS1, TPGS1, STK17B, H3C1, PHB2, HCFC1R1, KHDRBS1,
NOLC1, LINC00652, SNAPC5, C1orf52, FBXO34, KNL1, GOLGA5, CLASP1, RAB5C, RPLP0, SLC35E3, H1-4, SNRPB, CDC16, DSE, GSPT1, PAXBP1, VIM-AS1, ENSG00000279257, POP4, LSM14B, GSTO2, LOC127814295, SNORD12C, PEX6,
H2BC12, DNAJB1, PES1, CFL1, EEF1A1, RFFL, CCSER2, LOC124903031, SPTLC1, RPS27, ENSG00000277602, FNTB, HMGN3, ZNF25, KLHL28, MTCO1P22, STK25, VIM, HIST1H3C, SLC39A10, KRCC1, STRADB, UFSP2, MST1, DHX8,
TFG, CYP2R1, GEMIN6, H2BC14, ENSG00000234509, ENSG00000267002, MICOS13, CRK, MRPL11, LAMTOR3, ENSG00000270673, TANK, FITM2, ENSG00000228293, DPP9, ENSG00000274086, AC013394.1, ASH1L, MIR4512, IFT38, HMBS, CERT1, SARAF, ZBTB4, POLR2E,
POLR1E, CLPP, SF3B1, GNB1, ACTN4, CORO1A, RNMT, TIMM17A, KDM2A, KLHL25, GNB1-DT, SMARCC1, SIPA1L3, DDX18, MRFAP1L2, RAB5IF, B4GAT1, SMARCAL1, TNFAIP3, H2AC14, AZIN1, PGBD4, DESI2, ZNF709, CENPU,
RSBN1, ENSG00000268889, SLBP, SNORD26, NPRL3, SRSF7, ENSG00000245904, EEF2, COX16, MTF2, RETREG1, AP2B1, AL139099.4, CORO7, LY9, LYRM7, HAUS3, MINDY1, NCBP2AS2, EIF2D, PNPT1, COPS2, PDCD6IP, CNIH1, OPA3,
UCHL5, TIMM8B, PA2G4, CORO7-PAM16, TXNDC9, RPL36, LINC02482, HIF1A-AS3, AKAP8L, H2AC7, FRG1-DT, CEP95, TRIM33, COPB2, AGPAT1, MRPS12, RASSF1, NXF1, NME1-NME2, CLUH, EIF1AD, FBXO34-AS1, RRP12, MASCRNA, NEK11,
ZNF839, USP42, PIGL, PLEKHG2, MRFAP1L1, C22orf46P, EZH1, PNPLA8, H2AC4, RAB18, TNPO3, LCDR, NBR1, NOP58, PGLS, LIPT2-AS1, GADD45GIP1, NDFIP2, FRG1, RBM12B-DT, TCP1, SLC25A3, CFAP97, MON2, PPRC1,
MED15, SARS2, LARP1, ATP6V1C1, GTPBP6, HEXIM2, GSKIP, POLG, CIDECP1, SDHD, TBL1XR1, CREBZF, SELENOF, TBC1D8, LINC-PINT, GLO1, METTL25B, TRMO, RPL34, RNF123, LRP3, MINCR, C9orf72, ZNF701, BAD,
LINS1, SLC38A2-AS1, RNF216P1, WDR6, RPS20, UQCC4, AP4B1, PCNX4, FOSB, H1-2, MTCO3P12, NDUFV3, ENSG00000230021, TFB1M, CACUL1, MIR5188, HINT3, APTX, KLF6, TRABD, TTC33, VCPKMT, UBE3D, ENSG00000267261, ARF6,
SAR1B, AL137856.1, PRRT1, GOSR1, WNT10A, A1BG, LOC101927018, NBN, MIR4519, NAT9, ENSG00000235785, ILF2, DMAP1, TMEM67, ENSG00000254732, EMC7, CENPT, AC010271.2, PER1, MTND5P11, MT-ND3, THRAP3, GUF1, RAD9B, BANF1,
SNHG12, CTNNBL1, IK, ENSG00000229931, INTS6-AS1, TP53, AC145285.3, YLPM1, PIDD1, MRFAP1, RIC1, MPDU1-AS1, USP36, SEPTIN1, HSPA1B, LRRC58, HECTD1, H3C10, THUMPD3-AS1, C8G, CASP8, ENSG00000237499, CCNI, NDUFS7, MAPKBP1,
ERP29, SUDS3, DENR, VCPIP1, MDN1, YTHDF3, RAD23A, LAMP1, ACAD9, TBL1X, H4C6, ENSG00000253320, ARID1A, GTPBP3, MIR6855, LRRC37A5P, DNAJC25, LINC01089, VASP, TRIM69, HLA-B, PXN-AS1, PPIL3, ZC3H10, THAP1,
TXNDC11, NDFIP2-AS1, MASTL, TRIM52, ENSG00000229388, VPS72, CCDC191, EIF4G2, MORC2, EVI2A, AP000769.2, GIT2, SF3A3, GLOD4, NSL1, CYB5D2, NIF3L1, RNF139-DT, NLE1, ZNF460-AS1, MRPL30, PSMB8, SEPTIN7P13, SIRT4, DDX19A,
MRPL40, TAF12, UBB, RBM27-POU4F3, SRSF5, NDUFA2, ANAPC10, TRNAU1AP, TRMT10A, ZNF25-DT, USO1, RXRB, ARL4A, PCBP2, CTU1, FBXO31, GRB2, SNHG16, RPL27A, DDX41, ZNFX1, SGK3, RPL34-DT, IRF1, RINT1,
RN7SL1, ANAPC2, HS2ST1, RPL15, PRUNE1, PHF7, MIPEPP3, ENSG00000259747, ZNHIT2, ENSG00000224157, COX14, GFI1B, PRCC, PIGK, ENSG00000244573, UBE2C, NAA35, AC004771.4, UQCRH, PRAF2, PRPF31, P2RX5, BRCA1, UNK, RELB,
ZNF692, RPL22, MRPL18, PPP2R5C, SNX17, LIPT2, KLF2, MIRLET7I, GTF2IRD1P1, CDK5, AC005696.1, AC074032.1, MTG2, SIKE1, ENSG00000227195, TIGD6, AC015802.4, MT-TA, AP001412.1, USP4, ABCE1, SRRM1, VPS26B, KLHL11, ENSG00000259467,
RAB2B, CKS2, EID2B, TNFSF8, RPS6, CLDND1, NOSIP, CALM1, MIR4482, LGALS8, ENSG00000278952, TSC1, CCAR1, SPATA13, FBXL5, PTGES3, TRIM59-IFT80, SF3B2, ENSG00000279407, CCNT2, DDX42, ZNF460, AP001437.1, SP2, STX3,
PPP4R3B-DT, ERCC1, CTDSP1, PMPCB, BBS1, CCDC163, PSMB9, PDS5B, RNU5E-1, SNHG7, RWDD4, SPAG7, MRPS30-DT, SOD1, SPON2, TRIP4, H4C3, ENSG00000229666, DMAC2L, MRPL20, BRI3, EIF4B, NABP1, MRPS15, TNFRSF14,
MARS1, TUBB, ENSG00000279539, NRAV, CHCHD2, TAFAZZIN, ZNF37A, NKIRAS1, IDH3B, NFAT5, ZC3HAV1, TRIM59, PHF11, GTF2B, EIF3G, KICS2, RNU5E-6P, TSEN2, TRMT61B, STX10, ENSG00000282988, HSD11B1L, ENSG00000269388, SERTAD3-AS1, ENSG00000214265,
ENSG00000245910, POLG-DT, AC103724.3, RGS16, ENSG00000272645, AC011498.1, PGLS-DT, ZNF84-DT, LCP1, MED31, ORMDL3, AC008443.4, PUF60, RPLP2, BDP1, RASSF1-AS1, SRSF6, B4GAT1-DT, TMEM69, NAB2, ENSG00000230530, H2BC7, PITPNA, SKIC3, SART1,
TIMM10, PTMA, MAST4, SF1, MIRLET7IHG, CIRBP, ATXN1, EIF2S2, ATG5, CROCCP2, UBR4, BTNL12P, BTBD19, SNX25, EIF5B, CNOT4, H3-3B, SSNA1, H4C2, UBAP2, DDX5, EHD1, UBE4A, ENSG00000271853, A1BG-AS1,
DSTYK, AC090844.2, NFX1, EIF2B3, MIR3143, PHF12, HSPA2, QTRT2, INTS6, TAT-AS1, DBIL5P, SETD5, SUCO, PIPOX, TOR1A, CANX, EMG1, SRSF10, THOC1, RPL27, SNORD54, DDX19A-DT, ENSG00000224467, BORCS5, HMGXB3,
ENSG00000260404, ENSG00000264920, ASB7, TTC14-DT, HMGB2, SNORD45C, C6orf89, PFAS, ZNF84, SCFD1, ENSG00000248275, COA6, RPS15, C9orf78, MIR762HG, GNB2, RPSA, TATDN3, CSTF1, ADSL, AURKA, DIP2B, PPA2, ZFAS1, SP110,
MIMS1, SNHG5, ODAD1, EIF1, TECR, CFAP96, ZNF793, ENSG00000186301, SH3GL1, EVL, YARS1, FAM222A, SELENOH, PAFAH2, MALAT1, ENSG00000255992, H2AC12, METAP2, ZFX, ENSG00000243024, ADD1, HYLS1, ATP5F1D, TMEM208, SNU13,
DYRK1A, POLK, LRRC41, MAP3K14, FNBP4, GALC, HSPH1, DDX1, EMG1-1, FCMR, RO60, GPBP1L1, MBD1, MRPL20-AS1, B2M, RAD52, NEMP1, PUS1, AKAP7, CCNL1, ATAD2B, HSPA8, MT-TG, PHF14, MRPL53,
GPR137, LAMTOR5-AS1, TFPT, NUMA1, PRKCQ-AS1, PCNX4-DT, DDX3X, AGO3, NME1, PLAGL2, MFGE8, ENSG00000253603, TSPOAP1-AS1, ZNF444, ZFX-AS1, ENSG00000269026, AC092944.1, CFAP251, MBNL1-AS1, G3BP2, SNHG1, LOH12CR2, ADSS2, MITD1, IFT172,
MCMBP, FOS, NEAT1, PNRC2, SNORD25, ZBTB35, ENSG00000240050, TRAPPC11, ZZEF1, ENSG00000223734, EIF2B4, AC016773.1, HIRA, CCDC47, TCTN3, TRAPPC3, GBF1, MIR3678, AC137630.3, GSK3A, ARRDC2, POLG2, PTDSS2, FMR1-AS1, DYNLL1,
CSDE1, DUS3L, PGAM1, ATAD2, HLF, GALK2, AC073389.1, RGS5, RPF2, LINC03011, RGL4, ATP5PF, MED11, RABGGTB, LOC124906209, VPS26C, POFUT1, STMP1, DYNC2I1, UVSSA, SRSF11, BCAR3, MT-CO3, HDGF, POLD3,
GEMIN8, ATXN2L, STX7, H4C1, CHD6, ZNF19, LACTB2-AS1, RN7SKP114, ENSG00000233825, TTC12, SIK2, PPFIA3, LINC02901, SPRYD4, LAMTOR5, MAT2B, MRPS35, SF3B5, MRPS31P5

Factor: KAT5 (lysine acetyltransferase 5)
